cyclin K-CDK13 complex
Homo sapiens, Gene Ontology annotations

A protein complex consisting of cyclin Kand cyclin-dependent kinase 13 (CDK13). Cyclins are characterized by periodicity in protein abundance throughout the cell cycle. Cyclin-dependent kinases represent a family of serine/threonine protein kinases that become active upon binding to a cyclin regulatory partner.

Identifier: GO:0002945
Parent terms: is a cyclin-dependent protein kinase holoenzyme complex
Aspect: cellular component
Evidence codes: IPI physical interaction

Genes annotated directly (2):
- CCNK (cyclin K): part of, IPI with CDK13 PMID:22012619; IPI PMID:26748711
- CDK13 (cyclin dependent kinase 13): part of, IPI with CCNK PMID:22012619; IPI PMID:26748711
